microRNA set: SLAIN2
Species: Homo sapiens
Database: miEAA, miRTarBase mature

microRNAs (50):
- hsa-miR-103a-3p
- hsa-miR-106b-5p
- hsa-miR-107
- hsa-miR-1226-3p
- hsa-miR-126-5p
- hsa-miR-129-5p
- hsa-miR-1301-3p
- hsa-miR-135b-3p
- hsa-miR-153-3p
- hsa-miR-154-5p
- hsa-miR-17-5p
- hsa-miR-190a-3p
- hsa-miR-203a-3p
- hsa-miR-20a-5p
- hsa-miR-20b-5p
- hsa-miR-21-5p
- hsa-miR-218-5p
- hsa-miR-302a-3p
- hsa-miR-302b-3p
- hsa-miR-302c-3p
- hsa-miR-302d-3p
- hsa-miR-302e
- hsa-miR-3674
- hsa-miR-3679-3p
- hsa-miR-372-3p
- hsa-miR-373-3p
- hsa-miR-376a-5p
- hsa-miR-409-3p
- hsa-miR-4325
- hsa-miR-4446-5p
- hsa-miR-4684-3p
- hsa-miR-4733-3p
- hsa-miR-4756-3p
- hsa-miR-4760-5p
- hsa-miR-5011-5p
- hsa-miR-5047
- hsa-miR-510-3p
- hsa-miR-519a-3p
- hsa-miR-519b-3p
- hsa-miR-519c-3p
- hsa-miR-519d-3p
- hsa-miR-520a-3p
- hsa-miR-520b-3p
- hsa-miR-520c-3p
- hsa-miR-520d-3p
- hsa-miR-520e-3p
- hsa-miR-7703
- hsa-miR-8061
- hsa-miR-93-5p
- hsa-miR-944
